Set: Regulation of DNA Repair (GO:0006282)
Species: Homo sapiens
Database: Enrichr library GO Biological Process 2026
Set type: genes annotated to a Gene Ontology biological process
Resource: http://www.geneontology.org/

Genes (129):
KAT7 SIRT1 UBE2V1 DHX9 EP300 ERCC8 UIMC1 ATRIP DPF2 UBE2N NPAS2 SMARCC2 MORF4L2 SUPT3H SMARCD2 BABAM1 TADA1 UBE2V2 CCDC117 TAF5 POLB BRD7 PPP4C SF3B3 PPP4R2
SMARCC1 BCL7B EPC1 SGF29 ENY2 EYA4 RAD52 PHF10 PPP4R3C SF3B5 MEAF6 TADA2B SMARCA4 SMCHD1 PPP4R3B TAF6L DMAP1 ATXN7 APLF WRAP53 ATR TIGAR SUPT7L TADA3 CDK9
RNF8 EYA3 BRD8 SMARCB1 TAF6 TAF9 BRCC3 ACTB TMEM161A CEBPG EP400 ARID2 USP1 SMARCE1 DPF1 PBRM1 AXIN2 DEK TRIM28 POLH VPS72 TDP1 TAF10 CREBBP EYA2
KAT2B EGFR MBTD1 H2AX RPS3 PML ERCC6 PNKP PARG TAF4 SUPT20H ARID1A DPF3 EYA1 BRCA1 SIRT7 YEATS4 ARID1B KAT5 BCL7A TAF7 ING3 TAF2 USP22 TAF12
SMARCA2 LIG3 BKGD PARP1 ABRAXAS1 KAT2A RUVBL2 PCNA RADX ACTL6B FGF10 PRKCD TAF5L TRRAP XRCC1 MORF4L1 SMARCD3 SMARCD1 BCL7C MRGBP PPP4R3A BABAM2 EPC2 ACTL6A ATXN7L3
APTX BARD1 RNF168 RUVBL1
